Organism: Homo sapiens
Source: Human Protein Atlas

Genes (3):
- GALE (UDP-galactose-4-epimerase)
- GALK1 (galactokinase 1)
- GALT (galactose-1-phosphate uridylyltransferase)

Gene class: Galactose metabolism
